microRNA set: TRPC1
Species: Homo sapiens
Database: miEAA, miRTarBase mature

microRNAs (5):
- hsa-miR-124-3p
- hsa-miR-192-5p
- hsa-miR-215-5p
- hsa-miR-335-5p
- hsa-miR-615-3p
